Organism: Homo sapiens
Source: Enrichr library GTEx Tissues V8 2023
Set type: genes expressed above or below average in a tissue or tissue sample
Resource: https://gtexportal.org/home/

Up-regulated or higher (100):
- SNTB1 (syntrophin beta 1)
- DLK1 (delta like non-canonical Notch ligand 1)
- NR5A1 (nuclear receptor subfamily 5 group A member 1)
- GSTA3 (glutathione S-transferase alpha 3)
- MAP3K5 (mitogen-activated protein kinase kinase kinase 5)
- MRPL33 (mitochondrial ribosomal protein L33)
- PORCN (porcupine O-acyltransferase)
- DHCR24 (24-dehydrocholesterol reductase)
- SLC8B1 (solute carrier family 8 member B1)
- FDX1 (ferredoxin 1)
- RBBP7 (RB binding protein 7, chromatin remodeling factor)
- PRDX3 (peroxiredoxin 3)
- CREBL2 (cAMP responsive element binding protein like 2)
- AMHR2 (anti-Mullerian hormone receptor type 2)
- ABCC3 (ATP binding cassette subfamily C member 3)
- AKAP7 (A-kinase anchoring protein 7)
- CYP11B1 (cytochrome P450 family 11 subfamily B member 1)
- TMEM150C (transmembrane protein 150C)
- ACSF2 (acyl-CoA synthetase family member 2)
- MAP3K15 (mitogen-activated protein kinase kinase kinase 15)
- CYB5B (cytochrome b5 type B)
- MRAP (melanocortin 2 receptor accessory protein)
- SULT2A1 (sulfotransferase family 2A member 1)
- PLEKHA5 (pleckstrin homology domain containing A5)
- LONP1 (lon peptidase 1, mitochondrial)
- ABCB1 (ATP binding cassette subfamily B member 1)
- CYP17A1 (cytochrome P450 family 17 subfamily A member 1)
- RDX (radixin)
- DEXI (Dexi homolog)
- C2CD2 (C2 calcium dependent domain containing 2)
- KLHDC8B (kelch domain containing 8B)
- CTSA (cathepsin A)
- PEX3 (peroxisomal biogenesis factor 3)
- ALAD (aminolevulinate dehydratase)
- CTNNAL1 (catenin alpha like 1)
- KCNN2 (potassium calcium-activated channel subfamily N member 2)
- ABCF3 (ATP binding cassette subfamily F member 3)
- SLC46A1 (solute carrier family 46 member 1)
- PAPSS2 (3'-phosphoadenosine 5'-phosphosulfate synthase 2)
- GSTA4 (glutathione S-transferase alpha 4)
- INHA (inhibin subunit alpha)
- RGN (regucalcin)
- PLEK2 (pleckstrin 2)
- ALAS1 (5'-aminolevulinate synthase 1)
- FDXR (ferredoxin reductase)
- CLRN1 (clarin 1)
- GNS (glucosamine (N-acetyl)-6-sulfatase)
- RMDN2 (regulator of microtubule dynamics 2)
- AADAC (arylacetamide deacetylase)
- CRIPTO3 (cripto, EGF-CFC family member 3)
- PEG10 (paternally expressed 10)
- MGARP (mitochondria localized glutamic acid rich protein)
- KCNK3 (potassium two pore domain channel subfamily K member 3)
- MRPL49 (mitochondrial ribosomal protein L49)
- CYP11A1 (cytochrome P450 family 11 subfamily A member 1)
- CYP2W1 (cytochrome P450 family 2 subfamily W member 1)
- SCARB1 (scavenger receptor class B member 1)
- ZNF275 (zinc finger protein 275)
- GRAMD1B (GRAM domain containing 1B)
- KCNQ1 (potassium voltage-gated channel subfamily Q member 1)
- CIMIP2B (ciliary microtubule inner protein 2B)
- EPHX1 (epoxide hydrolase 1)
- CELA1 (chymotrypsin like elastase 1)
- RARRES2 (retinoic acid receptor responder 2)
- STAR (steroidogenic acute regulatory protein)
- GSTA1 (glutathione S-transferase alpha 1)
- NR0B1 (nuclear receptor subfamily 0 group B member 1)
- IDH1 (isocitrate dehydrogenase (NADP(+)) 1)
- DDB1 (damage specific DNA binding protein 1)
- PEBP1 (phosphatidylethanolamine binding protein 1)
- GALM (galactose mutarotase)
- PLBD2 (phospholipase B domain containing 2)
- HSD3B2 (hydroxy-delta-5-steroid dehydrogenase, 3 beta- and steroid delta-isomerase 2)
- ZSWIM5 (zinc finger SWIM-type containing 5)
- HDHD3 (haloacid dehalogenase like hydrolase domain containing 3)
- SERPINA5 (serpin family A member 5)
- ZNF280A (zinc finger protein 280A)
- SOAT1 (sterol O-acyltransferase 1)
- AOX1 (aldehyde oxidase 1)
- AKR1B1 (aldo-keto reductase family 1 member B)
- EBP (EBP cholestenol delta-isomerase)
- TBX3 (T-box transcription factor 3)
- SLC16A9 (solute carrier family 16 member 9)
- KCNJ5 (potassium inwardly rectifying channel subfamily J member 5)
- TMEM138 (transmembrane protein 138)
- AS3MT (arsenite methyltransferase)
- TM7SF2 (transmembrane 7 superfamily member 2)
- PPIF (peptidylprolyl isomerase F)
- GSTA5 (glutathione S-transferase alpha 5)
- SLC47A1 (solute carrier family 47 member 1)
- SREBF1 (sterol regulatory element binding transcription factor 1)
- TSPAN12 (tetraspanin 12)
- ASB4 (ankyrin repeat and SOCS box containing 4)
- CYP21A2 (cytochrome P450 family 21 subfamily A member 2)
- KLHL4 (kelch like family member 4)
- SLC40A1 (solute carrier family 40 member 1)
- ADGRV1 (adhesion G protein-coupled receptor V1)
- TKFC (triokinase and FMN cyclase)
- CYB561A3 (cytochrome b561 family member A3)
- CYSLTR2 (cysteinyl leukotriene receptor 2)

Set: Adrenal Gland Female 20-29
